Organism: Homo sapiens
Source: CellMarker 2.0
Tissue: Lymph node
Condition: normal

Marker genes (6):
- RB1 (RB transcriptional corepressor 1): reported as RB; experiment (PMID 32668225)
- FAS (Fas cell surface death receptor): reported as CD95; experiment (PMID 32668225)
- CD38 (CD38 molecule): experiment (PMID 32668225)
- CD27 (CD27 molecule): experiment (PMID 32668225)
- NT5E (5'-nucleotidase ecto): reported as CD73; experiment (PMID 32668225)
- ENTPD1 (ectonucleoside triphosphate diphosphohydrolase 1): reported as CD39; experiment (PMID 32668225)

Cell type: Lymph node cell, Lymph node
Papers: An Integrated Multi-omic Single-Cell Atlas of Human B Cell Identity. Immunity 2020 (PMID 32668225)
